mmu-miR-3106-5p
Mus musculus, DIANA-TarBase v9

Targets supported by HITS-CLIP (5):
- Tnrc6b (trinucleotide repeat containing 6b)
- Celf1 (CUGBP, Elav-like family member 1)
- Dnmt1 (DNA methyltransferase 1)
- Sh3pxd2a (SH3 and PX domains 2A)
- Riok1 (RIO kinase 1)

Targets supported by HITS-CLIP, sRNA-Seq (3):
Ugcg Hectd1 Atp5f1a
